asphyxiating thoracic dystrophy
Mus musculus, Rat Genome Database disease ontology annotations

A bone development disease characterized by skeletal abnormalities and resulting in difficulty in breathing caused by mutations that result in ciliopathy.

Identifier: DOID:0050592
Synonyms: asphyxiating thoracic dystrophy (ATD); Jeune's syndrome; Jeune syndrome; Jeune thoracic dysplasia; Jeune thoracic dystrophy; short rib-polydactyly syndrome
Parent terms: is a polydactyly; is a syndrome; is a osteochondrodysplasia; is a Multiple Abnormalities
Child terms with annotated genes: short-rib thoracic dysplasia 18 with polydactyly (1); short-rib thoracic dysplasia 19 with or without polydactyly (1); asphyxiating thoracic dystrophy 1 (8); asphyxiating thoracic dystrophy 2 (1); asphyxiating thoracic dystrophy 3 (9); asphyxiating thoracic dystrophy 4 (1); asphyxiating thoracic dystrophy 5 (1); short-rib thoracic dysplasia 7 with or without polydactyly (1); short-rib thoracic dysplasia 10 with or without polydactyly (2); short-rib thoracic dysplasia 6 with or without polydactyly (11); short-rib thoracic dysplasia 13 with or without polydactyly (1); short-rib thoracic dysplasia 8 with or without polydactyly (1); short-rib thoracic dysplasia 11 with or without polydactyly (1); short-rib thoracic dysplasia 14 with polydactyly (1); short-rib thoracic dysplasia 9 with or without polydactyly (2); Short-Rib Thoracic Dysplasia 17 with or without Polydactyly (1); Short-Rib Thoracic Dysplasia 20 with Polydactyly (2); Short-Rib Thoracic Dysplasia 15 with Polydactyly (1); Short-Rib Thoracic Dysplasia 16 with or without Polydactyly (1); Short-Rib Thoracic Dysplasia 21 without Polydactyly (1); Short-Rib Thoracic Dysplasia 22 without Polydactyly (1); Beemer-Langer syndrome (5)
Evidence codes: IAGP association of genotype and phenotype; ISO sequence orthology

Genes annotated directly (29):
- C2cd3 (C2 calcium-dependent domain containing 3): ISO from ClinVar PMID:25741868
- Dync2i2 (dynein 2 intermediate chain 2): ISO from CTD; ISO from ClinVar PMID:25741868
- Lbr (lamin B receptor): ISO from ClinVar PMID:25741868
- Ift140 (intraflagellar transport 140): ISO from CTD; ISO from ClinVar PMID:22503633
- Fgfr3 (fibroblast growth factor receptor 3): ISO from ClinVar PMID:10
- Nek1 (NIMA (never in mitosis gene a)-related expressed kinase 1): ISO from CTD PMID:21211617; ISO from ClinVar PMID:21211617; ISO PMID:21211617; 1 more
- Evc2 (EvC ciliary complex subunit 2): ISO from ClinVar PMID:16199547
- 2700049A03Rik (RIKEN cDNA 2700049A03 gene): ISO from CTD; ISO from ClinVar PMID:25741868
- Ift172 (intraflagellar transport 172): ISO from CTD; ISO from ClinVar PMID:24140113
- Cep120 (centrosomal protein 120): ISO from CTD
- Col2a1 (collagen, type II, alpha 1): ISO from ClinVar PMID:17078022
- Ift54 (intraflagellar transport 54): ISO from ClinVar PMID:16199547
- Smarcad1 (SNF2 related chromatin remodeling ATPase with DExD box 1): IAGP from MouseDO
- Dync2i1 (dynein 2 intermediate chain 1): ISO from CTD; ISO from ClinVar PMID:25741868
- Ift52 (intraflagellar transport 52): ISO from CTD; ISO from ClinVar PMID:28492532
- Rab34 (RAB34, member RAS oncogene family): ISO from ClinVar PMID:25741868
- Wdr35 (WD repeat domain 35): ISO from CTD; ISO from ClinVar PMID:22486404
- Dync2h1 (dynein cytoplasmic 2 heavy chain 1): ISO from ClinVar PMID:16199547; ISO from CTD PMID:22499340; ISO PMID:22499340
- Dync2li1 (dynein cytoplasmic 2 light intermediate chain 1): ISO from CTD; ISO from ClinVar PMID:26077881
- Wdr19 (WD repeat domain 19): ISO from ClinVar PMID:16199547
- Dynlt2b (dynein light chain Tctex-type 2B): ISO from CTD
- Ift80 (intraflagellar transport 80): ISO from ClinVar PMID:11727201; ISO from ClinVar PMID:16199547
- Ift43 (intraflagellar transport 43): ISO from ClinVar PMID:21378380
- 4933427D14Rik (RIKEN cDNA 4933427D14 gene): ISO from ClinVar PMID:29138412
- Ttc21b (tetratricopeptide repeat domain 21B): ISO from CTD; ISO from ClinVar PMID:15133511; ISO from ClinVar PMID:16199547
- Evc (EvC ciliary complex subunit 1): ISO from ClinVar PMID:25741868
- Intu (inturned planar cell polarity protein): ISO from ClinVar PMID:25741868
- Ift74 (intraflagellar transport 74): ISO from ClinVar PMID:17576681
- Sbds (SBDS ribosome maturation factor): ISO from ClinVar PMID:12496757

Genes annotated directly: ISO from ClinVar (7):
Grk2, Fuz, Flvcr1, Sltm, Fam98c, Ift88, Cilk1

Further genes annotated to more specific terms (8):
- Kif24 (kinesin family member 24)
- Ift81 (intraflagellar transport 81)
- Dync1h1 (dynein cytoplasmic 1 heavy chain 1)
- Krtcap3 (keratinocyte associated protein 3)
- Fgf4 (fibroblast growth factor 4)
- Scn1b (sodium channel, voltage-gated, type I, beta)
- Bag3 (BCL2-associated athanogene 3)
- Axin2 (axin 2)
